ZNF705E (zinc finger protein 705E, pseudogene)
Homo sapiens, ChEA3 tissue library, adipose

Content: genes co-expressed with the factor in samples of this tissue

Co-expressed genes (300):
AP005242.1, SI, RP5-937E21.8, HMGN2P27, LGALS9DP, ANKRD62P1, CHRM1, RP11-586K12.13, RP11-553K23.2, PARP4P3, SCAMP1, PTP4A1P6, KCNJ4, XX-FW81066F1.2, RP13-210D15.9, RP11-741G21.1, BRINP3, RP11-403I13.9, MBL3P, LCT, GLUD1P2, UGT2B17, CTD-2285G11.1, NUS1P2, RP4-533D7.3,
MRPL35P3, TRIM26BP, RP11-402G3.3, RP11-508N22.9, GRM5, C3orf85, RP1-37E16.12, DPPA2P4, RP11-84A14.6, PPP1R2P2, SLC39A12, RP11-303G3.6, CLVS2, RP11-213G2.1, CTXN2, CKS1BP7, PFN1P4, RP11-403I13.4, RPL23AP51, RP11-672F9.1, ALPI, RP11-77K12.5, CDH9, RP11-123K3.4, ZCCHC12,
SPINK7, RP11-404P21.9, RP11-330M2.4, RP11-343C2.7, RP4-614O4.11, SIGLEC22P, CPLX3, RPL7P42, RP11-382B18.5, CCDC175, OR52H2P, AC016582.2, AC005779.2, PGBD4P3, CA7, CTC-295J13.3, DUXAP8, AC004381.8, ZNF705A, PPP1R2P1, ENPP7P1, RP11-15B24.3, CTD-2207L17.1, UBE2L2, SLC17A6,
CTD-2313N18.7, CEP164P1, HSFY2, ANTXRLP1, CEACAM20, MGAM2, OR6F1, RP11-401E9.3, RFPL1, GLUD1P6, CLCA4, AGAP13P, OR3A3, DEFB109B, MS4A15, HCG22, PFN1P3, RP11-262H14.11, HNRNPA1P7, RP11-848G14.2, ACSM4, ENPP7P4, RP11-885B4.2, CTD-2547E10.6, OR8T1P,
RPS10P14, RP11-392E22.5, KCNK4, RP11-119J18.1, INHCAP, GPR79P, RP11-433C9.3, RP11-157F24.1, CYP4A26P, EVX1, SERTM2, PRSS51, ENPP7P3, CD99P1, FAM25A, CALML3, GCSHP3, LINC00674, CCDC196, AC144568.4, CTD-2666L21.1, IFITM4P, RP3-465N24.5, RP11-23J9.6, RP11-1223D19.2,
OR52V1P, TPTE2P5, CYP4A27P, RPL23AP11, YTHDF3, FAM3D, LRRC7, RP11-343C2.9, ACMSD, CSPG4P5, SPTLC1P1, BP-2171C21.2, MIPEPP3, CFAP47, RP11-402G3.5, CATSPERZ, RP11-55J15.2, TRGV1, DDN, RP11-697N18.3, TMEM238L, KRTAP5-2, RP11-119D9.4, UPK1A, VPS11,
RP11-157L3.6, RP11-613H2.1, RP11-686G8.1, SMURF2P1, RPS21P4, AP002884.2, ANKRD18CP, RNASE7, RP11-23J9.7, LY6D, RP1-172N19.1, AF001550.9, MRPL42P4, ERLEC1P1, APOA4, PPP1R2, RP11-407P15.1, KRT18P60, SPDYE18, AC000095.12, RP11-369J21.13, ARSLP1, RP11-6B6.3, SRP54-AS1, RSU1P2,
RP11-506K19.1, RP11-425L10.1, PFN1P6, PDE4DIPP4, RP13-210D15.4, AC092835.2, OR6E1P, DEFB109D, RP11-1223D19.1, RP11-496I2.5, RNY4P13, RP11-193F5.4, RP11-145E5.5, OR2A4, RP11-403P17.5, CH17-270A2.2, RP11-248C1.3, TRIM31, LA16C-60H5.7, RP11-113C12.4, CDX1, AC073135.8, CICP6, RP11-474N8.9, RP11-529H20.3,
RAB40AL, AC009120.3, RP11-795F19.5, COX7BP2, RPSAP41, CCDC192, LILRA4, NUP210P3, NR2E3, BMS1P7, NBPF5P, DASS-23B5.1, BMS1P17, FAM91A3P, RP11-815J4.6, TDH, UGT2B7, RP11-166N6.3, DEFB109A, CLDN34, NDP, AC007272.3, FSTL5, CYP4F25P, FAM238A,
AC096579.13, ACSM5P1, RP11-74C1.2, RP11-64D22.5, UBE2Q2P6, CCL27, RPL23AP64, SMIM2, TRPC5OS, BMS1P4, RP3-391O22.3, RP11-403F21.4, CR848007.2, ANOS2P, GJA9, RP11-307N16.6, STRIP1, PPP1R2P4, CTD-2104P17.1, RP11-763B22.3, DEFA6, H3P4, FAM91A1, ZP3RP, KRT18P7,
RP11-182J1.14, GLYCAM1, PTCHD3P1, RP11-605P22.1, GPR61, CTNNA2, CCDC150P1, AC129778.2, MT1DP, RPL23AP34, PCBP2, PYY2, KCNJ10, ST3GAL1P1, LYPD8, AMD1P1, RP11-267J23.4, AC007875.2, AC073464.7, SERPINA15P, ATE1OSP, UBXN8, ANKFN1, EEF1DP2, RP11-351O2.2,
RNASE2, RP11-146E13.5, AKR1C8, SLC25A24P1, TMEM191B, PTMAP4, RP11-1221G12.2, GLUD1P3, TRGV2, RP11-454P7.3, FAM187B2P, TMEM247, KHDRBS2, HMGN2P38, RP5-875O13.6, MT1X, FAM25BP, RPL23AP1, OR2A42, LAMP5, OR51K1P, KRT18P12, ALPP, RP11-481L19.3, RP11-848P1.9
